GO term: cellular response to hypoxia
Species: Gallus gallus
Database: Gene Ontology annotations
Description: Any process that results in a change in state or activity of a cell (in terms of movement, secretion, enzyme production, gene expression, etc.) as a result of a stimulus indicating lowered oxygen tension. Hypoxia, defined as a decline in O2 levels below normoxic levels of 20.8 - 20.95%, results in metabolic adaptation at both the cellular and organismal level.
Identifier: GO:0071456
Synonyms: cellular response to hypoxic stress; cellular response to lowered oxygen tension
Parent terms: is a response to hypoxia; is a cellular response to stress; is a cellular response to decreased oxygen levels
Child terms with annotated genes: hypoxia-inducible factor-1alpha signaling pathway (1); intrinsic apoptotic signaling pathway in response to hypoxia (2)
Aspect: biological process
Evidence codes: IBA biological aspect of ancestor; IEA electronic annotation

Genes annotated directly (5):
- EGLN1 (egl-9 family hypoxia inducible factor 1): involved in, IBA
- EGLN3 (egl-9 family hypoxia inducible factor 3): involved in, IBA
- FAM162A (family with sequence similarity 162 member A): involved in, IBA; IEA
- FAM162BL (family with sequence similarity 162 member B like): involved in, IBA
- HIF1A (hypoxia inducible factor 1 alpha subunit): involved in, IBA; IEA

Genes annotated directly: involved in, IEA (31):
- GATA6 (GATA binding protein 6)
- COX16 (COX16, cytochrome c oxidase assembly homolog)
- NOTCH1 (notch 1)
- SIRT2 (sirtuin 2)
- NFE2L2 (nuclear factor, erythroid 2 like 2)
- GLTSCR2 (glioma tumor suppressor candidate region gene 2)
- HP1BP3 (heterochromatin protein 1 binding protein 3)
- NDRG1 (N-myc downstream regulated 1)
- FABP1 (fatty acid binding protein 1)
- RGCC (regulator of cell cycle)
- A0A8V1A7Z6
- ANGPT4 (angiopoietin 4)
- TBL2 (transducin (beta)-like 2)
- PINK1 (PTEN induced putative kinase 1)
- CPEB2 (cytoplasmic polyadenylation element binding protein 2)
- SIRT1 (sirtuin 1)
- ACAA2 (acetyl-CoA acyltransferase 2)
- TERT (telomerase reverse transcriptase)
- AQP1 (aquaporin 1)
- UBQLN1 (ubiquilin 1)
- ADAM8 (ADAM metallopeptidase domain 8)
- TWIST1 (twist family bHLH transcription factor 1)
- P4HB (prolyl 4-hydroxylase subunit beta)
- ADO (2-aminoethanethiol dioxygenase)
- MYC (v-myc avian myelocytomatosis viral oncogene homolog)
- NKX3-1 (NK3 homeobox 1)
- OPRD1 (opioid receptor delta 1)
- SFRP1 (secreted frizzled related protein 1)
- BNIP3 (BCL2 interacting protein 3)
- MDM2 (MDM2 proto-oncogene)
- MTOR (mechanistic target of rapamycin)

Further genes annotated to more specific terms (2):
- PDK1 (pyruvate dehydrogenase kinase 1)
- ATF2 (activating transcription factor 2)
